microRNA set: AGUGCCC
Species: Mus musculus
Database: miEAA, miRBase Seed family mature

microRNAs (1):
mmu-miR-290b-3p
